Highly expressed in Fibroblast pulmonary artery
Mus musculus, miEAA, Cellular miRNAome Highly expressed mature

microRNAs (13):
- mmu-miR-92a-3p
- mmu-miR-423-3p
- mmu-let-7c-5p
- mmu-miR-30a-5p
- mmu-miR-22-3p
- mmu-miR-100-5p
- mmu-miR-222-3p
- mmu-let-7f-5p
- mmu-miR-125a-5p
- mmu-miR-181a-5p
- mmu-miR-127-3p
- mmu-miR-99b-5p
- mmu-miR-191-5p
